# RGMA

Organism: Homo sapiens
Source: miEAA, NPInter mature

microRNAs (23):
hsa-miR-20a-3p hsa-miR-602 hsa-miR-139-3p hsa-miR-3184-5p hsa-miR-497-3p hsa-miR-33b-3p hsa-miR-548x-3p hsa-miR-33a-3p hsa-miR-600 hsa-miR-3186-3p hsa-miR-379-3p hsa-miR-4327 hsa-miR-411-3p hsa-miR-548d-3p hsa-miR-615-3p hsa-miR-144-3p hsa-miR-489-3p hsa-miR-1914-3p hsa-miR-885-3p hsa-miR-101-3p hsa-miR-32-3p hsa-miR-582-3p hsa-miR-586
